Set: MP0002075 abnormal coat/hair pigmentati
Species: Mus musculus
Database: Enrichr library MGI Mammalian Phenotype Level 3
Set type: genes associated with a phenotype

Genes (307):
Trappc6a Rbpj Krt14 Arcn1 Eif3c lgr Tks EVTA GN Tmem79 RGSC779 Mlph RGSC1855 RGSC71 Slc30a4 PLTO Recql4 Edaradd Brca1 Notch2 RGSC1175 SKC16 SKC36 Pah DLP2
Lmna M5SAPC Sufu SKC17 BAW dds Szt2 RGSC396 CHTL L4JUS12 Pax1 RGSC1843 Pepd Cyp19a1 WBCT DJ Sox2 exma SHMU wam Zic2 Bswt Rxra Notch1 Polg
NUR16 GSFWBS5 Mpv17 Sox18 RGSC1904 GAND Gtf2e1 MCHM1 Wc Bloc1s6 SKC31 Snai2 SKC42 Slc7a11 Cx3cl1 Sta Kitl Irs2 UML Src Eed crsp POWDER PBDL RGSC767
RGSC803 REPH8 Zdhhc21 RGSC1742 Idc RGSC58 Mcm2 gri RGSC1658 RSLK Oca2 Ap3d1 Corin Gpc3 DWH Creb3l4 Tbx19 GSFALI20 Itch Edn3 Krt4 SKC19 NUR15 BLST RGSC288
Lef1 SKC44 SKC12 STRX3 BALN2 Gpr161 Atp7a Col1a1 ro RGSC713 RGSC798 GSFWBS1 Krt17 SKC30 pwk Ods Mitf Slc45a2 DSK8 Tdo2 LGT gdn Ercc2 sgl Ap3b1
SKC9 Rab27a SKC18 Drd2 Gls2 TMGC19 Hps5 STA2 BRWD Ets1 Pmel XMO4 Tyrp1 RGSC780 SKC29 Pax6 Ednrb Pde3b Ntrk1 Mgrn1 Zeb1 M6.9.5DJBA Ophn1 SKA7 GSFWNW
GSFALI19 TMGC18 GSFWBS3 fc Cbl Atp7b Rab38 RGSC1554 wn Rhbdf2 RGSC257 Ptch1 Mpzl3 Gata3 RGSC1513 Ostm1 sea Hps6 Dnm1l XLS Tfap2a Ate1 hs bt2 Ph
XMO2 RGSC547 RGSC1246 Myo5a Nsdhl Crm ge Hps4 TMGC21 Kit Atrn Pomc SMK rmy Pts Tbx10 Alm Dmyaq1 Slc24a5 SKC23 Fig4 SKC43 Adam17 Hps3 Myc
Vac14 Eda Cux1 Bloc1s5 GSFDCC2 BLITE Tbx15 GSFSCO6 XMO6 PSDS1L SKC21 WUF Usf2 RGSC212 Hephl1 hubb Elane Adamts9 Gnaq Dct Elovl3 GSFALI029 Lgi1 Dmyaq2 VSS
Dmyaq3 rs WAD Eef1a2 FW Fzd4 STA3 GSFKTA19 Mbtps1 Uqcrfs1 RDP Mreg L1cam Adamts20 Spag9 Frem2 dp UWL BTNT Lyst SKC28 Rabggta SKC22 Mcoln3 RGSC1461
Och Mc1r Rps7 Dock7 Cisd2 4930453N24Rik Hells XMO5 TMGC14 SLS Ggt1 DILL ap Oat SKC45 TITANM Pcbd1 STRX4 Pax3 RGSC796 RGSC1820 RGSC1545 AOL Trp53 Rag1
STOL Rpl24 Gna11 STRX2 SKC10 Sox10 Bloc1s4 RGSC1520 RU2L Bloc1s3 Gtf2ird1 Whto Tyr RGSC269 Htr2c Bcl2 GSFWBS011 RGSC80 Dtnbp1 MFS XMO3 Fbn1 Rlbp1 Hps1 Vps33a
TMGC17 Lmx1a Gli3 SKC6 GSFSCO7 DLP3 SKC14
